Organism: Schizosaccharomyces pombe
Source: PomBase single-locus phenotype annotations

Genes whose perturbation gives this phenotype (2):
- rad24 (14-3-3 protein Rad24): rad24delta (deletion, reporter gene assay) PMID:22496451
- rad25 (14-3-3 protein Rad25): rad25delta (deletion, reporter gene assay) PMID:22496451

Phenotype: increased transcription during cellular response to calcium ion
A cellular process phenotype observed in the vegetative growth phase of the life cycle in which transcription occurs to a greater extent than normal during a cellular response to calcium ions. All genes, or a specific subset of genes, may be affected.
Identifier: FYPO:0002895
Synonyms: increased transcription during cellular response to calcium; increased transcription during cellular response to calcium ion during vegetative growth; increased transcription in response to calcium
Parent terms: is a increased transcription during vegetative growth
